microRNA set: positive regulation of BMP signaling pathway (GO:0030513)
Species: Homo sapiens
Database: miEAA, GO Annotations indirect mature

microRNAs (566):
hsa-miR-622, hsa-miR-887-5p, hsa-miR-1269a, hsa-miR-1972, hsa-miR-93-3p, hsa-miR-342-5p, hsa-miR-139-3p, hsa-miR-548aw, hsa-miR-29a-5p, hsa-miR-4731-5p, hsa-miR-4753-5p, hsa-miR-4751, hsa-miR-125a-5p, hsa-miR-4270, hsa-miR-129-5p, hsa-miR-4673, hsa-miR-548av-3p, hsa-miR-30b-3p, hsa-miR-616-5p, hsa-miR-1224-5p, hsa-miR-6893-5p, hsa-miR-4682, hsa-miR-144-5p, hsa-miR-1271-3p, hsa-miR-148a-3p,
hsa-miR-410-3p, hsa-miR-3689c, hsa-miR-4691-5p, hsa-miR-3675-3p, hsa-miR-4693-5p, hsa-miR-373-5p, hsa-miR-218-5p, hsa-miR-4740-5p, hsa-miR-181b-5p, hsa-miR-6814-5p, hsa-miR-208b-5p, hsa-miR-4279, hsa-miR-1260b, hsa-miR-130a-3p, hsa-miR-8063, hsa-miR-5586-3p, hsa-miR-4466, hsa-miR-4716-5p, hsa-miR-4684-5p, hsa-miR-3140-3p, hsa-miR-942-5p, hsa-miR-627-5p, hsa-miR-122b-3p, hsa-miR-4761-5p, hsa-miR-326,
hsa-miR-21-3p, hsa-miR-8085, hsa-miR-30c-1-3p, hsa-miR-6756-3p, hsa-miR-183-5p, hsa-miR-150-5p, hsa-miR-3689b-5p, hsa-miR-6783-5p, hsa-miR-548ah-5p, hsa-miR-550a-3-5p, hsa-miR-335-3p, hsa-miR-106b-5p, hsa-miR-421, hsa-miR-6787-3p, hsa-miR-3678-3p, hsa-miR-3184-5p, hsa-miR-26b-5p, hsa-miR-4728-3p, hsa-miR-6879-5p, hsa-miR-3622a-3p, hsa-miR-548ac, hsa-miR-34c-5p, hsa-miR-30b-5p, hsa-miR-4318, hsa-miR-4297,
hsa-miR-24-3p, hsa-miR-455-3p, hsa-miR-6811-3p, hsa-miR-32-5p, hsa-miR-3133, hsa-miR-4252, hsa-miR-6894-5p, hsa-miR-3196, hsa-miR-1267, hsa-miR-4676-3p, hsa-miR-30e-5p, hsa-miR-1262, hsa-miR-4632-5p, hsa-miR-3689e, hsa-miR-6816-5p, hsa-miR-548au-3p, hsa-miR-877-3p, hsa-miR-92b-3p, hsa-miR-6857-3p, hsa-miR-182-5p, hsa-miR-4793-5p, hsa-miR-6753-5p, hsa-miR-548aj-5p, hsa-miR-647, hsa-miR-7847-3p,
hsa-miR-181d-5p, hsa-miR-4469, hsa-miR-8075, hsa-miR-130b-3p, hsa-miR-4666a-3p, hsa-miR-10b-5p, hsa-miR-652-3p, hsa-miR-3912-5p, hsa-miR-361-5p, hsa-miR-450a-1-3p, hsa-miR-943, hsa-miR-34a-5p, hsa-miR-515-5p, hsa-miR-215-5p, hsa-miR-5089-3p, hsa-miR-548c-3p, hsa-miR-448, hsa-miR-1915-5p, hsa-miR-135b-3p, hsa-let-7c-5p, hsa-miR-320d, hsa-miR-196a-3p, hsa-miR-320c, hsa-miR-7154-3p, hsa-miR-192-5p,
hsa-miR-519b-3p, hsa-miR-8081, hsa-miR-6516-5p, hsa-miR-619-3p, hsa-miR-3662, hsa-miR-1208, hsa-miR-1324, hsa-miR-320e, hsa-miR-146a-5p, hsa-miR-6754-5p, hsa-miR-3918, hsa-miR-766-5p, hsa-miR-224-5p, hsa-miR-6501-5p, hsa-miR-3622b-3p, hsa-miR-302d-5p, hsa-miR-5585-3p, hsa-miR-3689f, hsa-miR-4742-5p, hsa-miR-371a-5p, hsa-miR-485-5p, hsa-miR-98-3p, hsa-miR-6741-5p, hsa-miR-375-3p, hsa-miR-320b,
hsa-miR-9-3p, hsa-miR-7844-5p, hsa-miR-30c-5p, hsa-miR-551b-5p, hsa-miR-634, hsa-miR-5009-5p, hsa-miR-20a-5p, hsa-miR-376a-5p, hsa-miR-4767, hsa-miR-616-3p, hsa-miR-4768-5p, hsa-miR-200b-3p, hsa-miR-214-5p, hsa-miR-7152-5p, hsa-miR-5006-3p, hsa-miR-4692, hsa-miR-603, hsa-miR-145-5p, hsa-miR-6851-5p, hsa-miR-6514-3p, hsa-miR-31-5p, hsa-miR-181c-5p, hsa-miR-19a-3p, hsa-let-7g-5p, hsa-miR-6788-5p,
hsa-miR-6735-5p, hsa-miR-125b-1-3p, hsa-miR-186-3p, hsa-miR-4515, hsa-miR-500a-5p, hsa-miR-6808-5p, hsa-miR-4768-3p, hsa-miR-4537, hsa-miR-4774-5p, hsa-miR-148b-3p, hsa-miR-5701, hsa-miR-4670-5p, hsa-miR-1273h-3p, hsa-miR-197-3p, hsa-miR-367-3p, hsa-miR-6838-5p, hsa-miR-320a-3p, hsa-miR-6779-5p, hsa-miR-23b-3p, hsa-miR-371b-5p, hsa-miR-5700, hsa-miR-519d-3p, hsa-miR-873-3p, hsa-miR-30e-3p, hsa-miR-153-3p,
hsa-miR-5787, hsa-miR-5694, hsa-miR-582-5p, hsa-miR-30c-2-3p, hsa-miR-2681-5p, hsa-miR-6715a-3p, hsa-miR-432-3p, hsa-miR-8062, hsa-miR-6838-3p, hsa-miR-574-5p, hsa-miR-28-5p, hsa-miR-708-5p, hsa-miR-323a-3p, hsa-miR-1185-2-3p, hsa-miR-300, hsa-miR-92a-3p, hsa-miR-486-3p, hsa-miR-6824-5p, hsa-miR-195-5p, hsa-miR-328-3p, hsa-miR-211-3p, hsa-miR-6077, hsa-miR-192-3p, hsa-miR-1910-3p, hsa-miR-190a-3p,
hsa-miR-212-3p, hsa-miR-6878-5p, hsa-miR-548g-5p, hsa-miR-208a-5p, hsa-miR-4701-3p, hsa-miR-1273h-5p, hsa-miR-7-5p, hsa-miR-4799-5p, hsa-miR-6847-3p, hsa-miR-6823-5p, hsa-miR-1252-3p, hsa-miR-6721-5p, hsa-miR-5680, hsa-miR-519d-5p, hsa-miR-132-3p, hsa-miR-6877-5p, hsa-miR-548bb-3p, hsa-miR-17-5p, hsa-miR-142-3p, hsa-miR-18b-5p, hsa-miR-3615, hsa-let-7i-5p, hsa-miR-324-5p, hsa-miR-296-5p, hsa-miR-940,
hsa-miR-4781-5p, hsa-let-7b-3p, hsa-miR-7112-5p, hsa-miR-4436b-3p, hsa-let-7f-1-3p, hsa-miR-381-3p, hsa-miR-483-3p, hsa-miR-136-3p, hsa-miR-124-3p, hsa-miR-6724-5p, hsa-miR-7850-5p, hsa-miR-15a-5p, hsa-miR-519a-3p, hsa-miR-4649-3p, hsa-miR-450b-5p, hsa-miR-17-3p, hsa-miR-4781-3p, hsa-miR-4284, hsa-miR-1976, hsa-miR-140-3p, hsa-miR-3609, hsa-miR-4502, hsa-miR-6771-3p, hsa-miR-106a-5p, hsa-miR-505-3p,
hsa-miR-630, hsa-miR-362-3p, hsa-miR-221-3p, hsa-miR-30d-5p, hsa-miR-3923, hsa-miR-3689a-3p, hsa-miR-186-5p, hsa-miR-6778-3p, hsa-miR-3973, hsa-miR-93-5p, hsa-miR-3689d, hsa-miR-6833-3p, hsa-miR-4667-3p, hsa-miR-4468, hsa-miR-188-5p, hsa-miR-1470, hsa-miR-425-5p, hsa-miR-6744-3p, hsa-miR-449b-5p, hsa-miR-6800-3p, hsa-miR-627-3p, hsa-miR-935, hsa-miR-5004-5p, hsa-miR-6780a-5p, hsa-miR-548z,
hsa-miR-4755-5p, hsa-miR-4715-3p, hsa-miR-550a-5p, hsa-miR-7851-3p, hsa-miR-631, hsa-miR-5582-3p, hsa-miR-933, hsa-miR-1228-5p, hsa-miR-25-3p, hsa-miR-4457, hsa-miR-3127-3p, hsa-miR-8061, hsa-miR-30a-5p, hsa-miR-6832-3p, hsa-miR-488-5p, hsa-miR-3180-3p, hsa-miR-6731-5p, hsa-miR-4708-3p, hsa-miR-4520-2-3p, hsa-miR-665, hsa-miR-1228-3p, hsa-miR-100-5p, hsa-miR-6513-5p, hsa-miR-548l, hsa-miR-670-3p,
hsa-miR-144-3p, hsa-miR-135a-5p, hsa-miR-4488, hsa-miR-7843-5p, hsa-miR-4474-3p, hsa-miR-6773-5p, hsa-miR-526b-3p, hsa-miR-944, hsa-miR-1303, hsa-miR-655-5p, hsa-miR-6762-3p, hsa-miR-377-3p, hsa-miR-539-5p, hsa-miR-383-3p, hsa-miR-3689a-5p, hsa-miR-4512, hsa-miR-6817-3p, hsa-miR-301a-3p, hsa-miR-205-5p, hsa-miR-532-5p, hsa-miR-200c-3p, hsa-miR-6072, hsa-miR-4652-3p, hsa-miR-6892-3p, hsa-miR-153-5p,
hsa-miR-6891-3p, hsa-miR-6734-5p, hsa-miR-1911-3p, hsa-miR-125b-5p, hsa-miR-27a-3p, hsa-miR-7854-3p, hsa-miR-892a, hsa-miR-423-5p, hsa-miR-128-1-5p, hsa-miR-4668-3p, hsa-miR-5011-5p, hsa-miR-4446-5p, hsa-miR-454-3p, hsa-miR-32-3p, hsa-miR-193b-5p, hsa-miR-516a-3p, hsa-miR-4722-3p, hsa-miR-4690-5p, hsa-miR-637, hsa-miR-6873-3p, hsa-miR-3940-3p, hsa-miR-1288-3p, hsa-miR-455-5p, hsa-miR-5695, hsa-miR-6761-3p,
hsa-miR-1237-3p, hsa-miR-548g-3p, hsa-miR-513a-5p, hsa-miR-3619-3p, hsa-miR-19b-3p, hsa-miR-34a-3p, hsa-miR-302c-3p, hsa-miR-4441, hsa-miR-550b-3p, hsa-miR-6722-3p, hsa-miR-139-5p, hsa-miR-6715b-3p, hsa-miR-3926, hsa-miR-30a-3p, hsa-miR-4757-5p, hsa-miR-888-5p, hsa-miR-4697-5p, hsa-miR-1304-3p, hsa-miR-342-3p, hsa-miR-219b-3p, hsa-miR-302b-5p, hsa-miR-1266-3p, hsa-miR-25-5p, hsa-miR-1468-3p, hsa-miR-6747-3p,
hsa-miR-449a, hsa-miR-6736-3p, hsa-miR-548x-5p, hsa-miR-6840-3p, hsa-miR-544a, hsa-miR-372-5p, hsa-miR-4529-3p, hsa-miR-34b-3p, hsa-miR-3064-3p, hsa-miR-4680-5p, hsa-miR-3145-3p, hsa-miR-4505, hsa-miR-1277-5p, hsa-miR-1277-3p, hsa-miR-5196-3p, hsa-miR-3122, hsa-miR-495-5p, hsa-miR-501-5p, hsa-miR-937-5p, hsa-miR-103a-2-5p, hsa-miR-128-3p, hsa-miR-503-3p, hsa-miR-3941, hsa-miR-106a-3p, hsa-miR-507,
hsa-miR-339-5p, hsa-let-7a-3p, hsa-miR-2115-3p, hsa-miR-2467-3p, hsa-miR-3197, hsa-miR-154-5p, hsa-miR-6736-5p, hsa-let-7f-2-3p, hsa-miR-4698, hsa-miR-503-5p, hsa-miR-1269b, hsa-miR-5702, hsa-miR-4528, hsa-miR-3666, hsa-miR-9-5p, hsa-miR-200a-3p, hsa-miR-6738-5p, hsa-miR-6511a-5p, hsa-miR-6848-5p, hsa-miR-892c-3p, hsa-miR-363-3p, hsa-miR-548az-5p, hsa-miR-3689b-3p, hsa-miR-199a-5p, hsa-miR-16-5p,
hsa-miR-519c-3p, hsa-miR-4772-3p, hsa-miR-6890-3p, hsa-miR-6846-5p, hsa-miR-4783-5p, hsa-miR-623, hsa-miR-4760-5p, hsa-miR-498-5p, hsa-miR-4514, hsa-miR-484, hsa-miR-27b-3p, hsa-miR-545-3p, hsa-miR-6792-3p, hsa-miR-6765-3p, hsa-miR-642a-5p, hsa-miR-557, hsa-miR-5581-5p, hsa-miR-4763-3p, hsa-miR-7112-3p, hsa-miR-6809-5p, hsa-miR-3661, hsa-miR-591, hsa-miR-604, hsa-miR-2276-3p, hsa-miR-3139,
hsa-miR-1914-3p, hsa-miR-550b-2-5p, hsa-miR-22-3p, hsa-miR-4743-3p, hsa-miR-204-5p, hsa-miR-30d-3p, hsa-miR-548f-5p, hsa-miR-7113-5p, hsa-miR-7977, hsa-miR-302a-5p, hsa-miR-519e-5p, hsa-miR-1252-5p, hsa-miR-675-5p, hsa-miR-8485, hsa-miR-873-5p, hsa-miR-6511b-5p, hsa-miR-490-3p, hsa-miR-8076, hsa-miR-206, hsa-miR-6867-5p, hsa-miR-26a-5p, hsa-miR-4722-5p, hsa-miR-3714, hsa-miR-561-3p, hsa-miR-490-5p,
hsa-miR-20b-5p, hsa-miR-7160-5p, hsa-miR-4645-5p, hsa-miR-1827, hsa-miR-181a-5p, hsa-miR-744-5p, hsa-miR-6816-3p, hsa-miR-211-5p, hsa-miR-6815-3p, hsa-miR-135b-5p, hsa-miR-574-3p, hsa-miR-6731-3p, hsa-miR-548d-3p, hsa-miR-4499, hsa-miR-6132, hsa-miR-6765-5p, hsa-miR-203a-3p, hsa-miR-4789-5p, hsa-miR-6811-5p, hsa-miR-374a-3p, hsa-miR-624-3p, hsa-miR-2276-5p, hsa-miR-1237-5p, hsa-miR-155-5p, hsa-miR-101-3p,
hsa-miR-5197-3p, hsa-miR-3613-3p, hsa-miR-765, hsa-miR-6760-3p, hsa-miR-4295, hsa-miR-1185-1-3p, hsa-miR-452-5p, hsa-miR-548h-3p, hsa-miR-20a-3p, hsa-miR-4429, hsa-miR-100-3p, hsa-miR-8058, hsa-miR-1909-3p, hsa-miR-6836-5p, hsa-miR-301b-3p, hsa-miR-21-5p, hsa-miR-298, hsa-miR-18a-5p, hsa-miR-3913-5p, hsa-miR-424-5p, hsa-miR-302f, hsa-miR-133a-3p, hsa-miR-5088-3p, hsa-miR-7110-3p, hsa-miR-1204,
hsa-miR-486-5p, hsa-miR-3680-3p, hsa-miR-122b-5p, hsa-miR-548t-5p, hsa-miR-5194, hsa-let-7b-5p, hsa-miR-329-3p, hsa-miR-6727-3p, hsa-miR-1207-5p, hsa-miR-3180, hsa-miR-658, hsa-miR-15b-5p, hsa-miR-128-2-5p, hsa-miR-4668-5p, hsa-miR-335-5p, hsa-miR-497-5p
